# autosomal dominant nonsyndromic deafness 25

Organism: Rattus norvegicus
Source: Alliance of Genome Resources disease annotations
Evidence codes: IEA electronic annotation

An autosomal dominant nonsyndromic deafness that is characterized by postlingual onset in the second-sixth decade of life with high frequency progressive hearing loss and has material basis in mutation in the SLC17A8 gene on chromosome 12q23.

Associated genes (2):
- Slc17a8 (solute carrier family 17 member 8): implicated via orthology, IEA based on SLC17A8 (Hsa), Slc17a8 (Mmu)
- Trpv4 (transient receptor potential cation channel, subfamily V, member 4): implicated via orthology, IEA based on Trpv4 (Mmu)

Identifier: DOID:0110555
Synonyms: autosomal dominant deafness 25; AUTOSOMAL DOMINANT NONSYNDROMIC HEARING LOSS 25; DFNA25; SLC17A8-RELATED CONDITION
Parent terms: is a autosomal dominant nonsyndromic deafness
